Leukocyte transendothelial migration
Homo sapiens, miEAA, KEGG mature

microRNAs (1486):
hsa-let-7a-3p, hsa-let-7a-5p, hsa-let-7b-3p, hsa-let-7b-5p, hsa-let-7c-5p, hsa-let-7d-5p, hsa-let-7e-5p, hsa-let-7f-1-3p, hsa-let-7f-2-3p, hsa-let-7f-5p, hsa-let-7g-5p, hsa-let-7i-3p, hsa-let-7i-5p, hsa-miR-1-3p, hsa-miR-1-5p, hsa-miR-100-5p, hsa-miR-101-3p, hsa-miR-101-5p, hsa-miR-103a-2-5p, hsa-miR-103a-3p, hsa-miR-105-5p, hsa-miR-106a-5p, hsa-miR-106b-5p, hsa-miR-107, hsa-miR-10a-3p,
hsa-miR-10a-5p, hsa-miR-10b-3p, hsa-miR-10b-5p, hsa-miR-1178-5p, hsa-miR-1180-3p, hsa-miR-1180-5p, hsa-miR-1183, hsa-miR-1185-1-3p, hsa-miR-1185-2-3p, hsa-miR-1200, hsa-miR-1202, hsa-miR-1207-3p, hsa-miR-1207-5p, hsa-miR-1208, hsa-miR-122-5p, hsa-miR-1224-3p, hsa-miR-1224-5p, hsa-miR-1226-3p, hsa-miR-1226-5p, hsa-miR-1227-3p, hsa-miR-1227-5p, hsa-miR-1228-3p, hsa-miR-1228-5p, hsa-miR-1229-3p, hsa-miR-122b-3p,
hsa-miR-122b-5p, hsa-miR-1233-5p, hsa-miR-1234-3p, hsa-miR-1236-3p, hsa-miR-1237-3p, hsa-miR-1237-5p, hsa-miR-1238-3p, hsa-miR-124-3p, hsa-miR-1243, hsa-miR-1247-3p, hsa-miR-1248, hsa-miR-1249-3p, hsa-miR-1249-5p, hsa-miR-1250-3p, hsa-miR-1252-3p, hsa-miR-1253, hsa-miR-1255a, hsa-miR-1255b-5p, hsa-miR-1256, hsa-miR-1257, hsa-miR-125a-3p, hsa-miR-125a-5p, hsa-miR-125b-2-3p, hsa-miR-125b-5p, hsa-miR-126-3p,
hsa-miR-126-5p, hsa-miR-1260a, hsa-miR-1260b, hsa-miR-1261, hsa-miR-1266-5p, hsa-miR-1267, hsa-miR-1268a, hsa-miR-1268b, hsa-miR-127-5p, hsa-miR-1272, hsa-miR-1273h-3p, hsa-miR-1273h-5p, hsa-miR-1275, hsa-miR-1276, hsa-miR-1277-5p, hsa-miR-128-1-5p, hsa-miR-128-2-5p, hsa-miR-128-3p, hsa-miR-1282, hsa-miR-1285-3p, hsa-miR-1285-5p, hsa-miR-1287-5p, hsa-miR-1288-5p, hsa-miR-1289, hsa-miR-129-5p,
hsa-miR-1294, hsa-miR-1295a, hsa-miR-1295b-3p, hsa-miR-1295b-5p, hsa-miR-1296-3p, hsa-miR-1298-5p, hsa-miR-1303, hsa-miR-1304-3p, hsa-miR-1306-5p, hsa-miR-1307-3p, hsa-miR-130a-5p, hsa-miR-130b-3p, hsa-miR-130b-5p, hsa-miR-132-3p, hsa-miR-1321, hsa-miR-1324, hsa-miR-133a-3p, hsa-miR-133a-5p, hsa-miR-133b, hsa-miR-134-5p, hsa-miR-1343-3p, hsa-miR-1343-5p, hsa-miR-135a-3p, hsa-miR-135a-5p, hsa-miR-136-5p,
hsa-miR-137-3p, hsa-miR-138-2-3p, hsa-miR-138-5p, hsa-miR-139-3p, hsa-miR-139-5p, hsa-miR-140-3p, hsa-miR-141-3p, hsa-miR-141-5p, hsa-miR-142-3p, hsa-miR-142-5p, hsa-miR-143-3p, hsa-miR-143-5p, hsa-miR-144-3p, hsa-miR-144-5p, hsa-miR-145-5p, hsa-miR-1468-3p, hsa-miR-146a-3p, hsa-miR-146a-5p, hsa-miR-146b-5p, hsa-miR-1470, hsa-miR-147a, hsa-miR-148a-3p, hsa-miR-148a-5p, hsa-miR-148b-3p, hsa-miR-149-3p,
hsa-miR-149-5p, hsa-miR-150-3p, hsa-miR-150-5p, hsa-miR-152-3p, hsa-miR-152-5p, hsa-miR-153-5p, hsa-miR-1537-5p, hsa-miR-1538, hsa-miR-154-5p, hsa-miR-155-3p, hsa-miR-155-5p, hsa-miR-1587, hsa-miR-15a-3p, hsa-miR-15a-5p, hsa-miR-15b-5p, hsa-miR-16-1-3p, hsa-miR-16-5p, hsa-miR-17-3p, hsa-miR-17-5p, hsa-miR-181a-2-3p, hsa-miR-181a-5p, hsa-miR-181b-2-3p, hsa-miR-181b-3p, hsa-miR-181b-5p, hsa-miR-181c-5p,
hsa-miR-181d-5p, hsa-miR-182-3p, hsa-miR-182-5p, hsa-miR-1825, hsa-miR-1827, hsa-miR-183-3p, hsa-miR-183-5p, hsa-miR-184, hsa-miR-185-3p, hsa-miR-185-5p, hsa-miR-186-3p, hsa-miR-186-5p, hsa-miR-188-3p, hsa-miR-188-5p, hsa-miR-18a-3p, hsa-miR-18a-5p, hsa-miR-18b-5p, hsa-miR-1908-5p, hsa-miR-1909-3p, hsa-miR-190a-3p, hsa-miR-191-3p, hsa-miR-1910-3p, hsa-miR-1910-5p, hsa-miR-1912-3p, hsa-miR-1913,
hsa-miR-1914-3p, hsa-miR-1915-3p, hsa-miR-1915-5p, hsa-miR-192-3p, hsa-miR-192-5p, hsa-miR-193a-3p, hsa-miR-193a-5p, hsa-miR-193b-3p, hsa-miR-194-5p, hsa-miR-195-5p, hsa-miR-196a-3p, hsa-miR-196a-5p, hsa-miR-197-3p, hsa-miR-1976, hsa-miR-198, hsa-miR-199a-3p, hsa-miR-199a-5p, hsa-miR-199b-5p, hsa-miR-19a-3p, hsa-miR-19b-3p, hsa-miR-200a-3p, hsa-miR-200a-5p, hsa-miR-200b-3p, hsa-miR-200b-5p, hsa-miR-200c-3p,
hsa-miR-202-3p, hsa-miR-203a-3p, hsa-miR-203a-5p, hsa-miR-204-5p, hsa-miR-205-5p, hsa-miR-2054, hsa-miR-208a-5p, hsa-miR-208b-5p, hsa-miR-20a-3p, hsa-miR-20a-5p, hsa-miR-20b-3p, hsa-miR-20b-5p, hsa-miR-21-3p, hsa-miR-21-5p, hsa-miR-210-3p, hsa-miR-211-3p, hsa-miR-211-5p, hsa-miR-2110, hsa-miR-2113, hsa-miR-2114-5p, hsa-miR-2115-3p, hsa-miR-2115-5p, hsa-miR-2116-5p, hsa-miR-2117, hsa-miR-212-3p,
hsa-miR-212-5p, hsa-miR-214-3p, hsa-miR-214-5p, hsa-miR-215-3p, hsa-miR-215-5p, hsa-miR-216a-3p, hsa-miR-216a-5p, hsa-miR-216b-3p, hsa-miR-217-5p, hsa-miR-218-1-3p, hsa-miR-218-5p, hsa-miR-219a-1-3p, hsa-miR-219b-3p, hsa-miR-219b-5p, hsa-miR-22-5p, hsa-miR-221-3p, hsa-miR-221-5p, hsa-miR-222-3p, hsa-miR-223-3p, hsa-miR-224-3p, hsa-miR-224-5p, hsa-miR-2276-3p, hsa-miR-2276-5p, hsa-miR-2278, hsa-miR-2355-5p,
hsa-miR-23a-3p, hsa-miR-23a-5p, hsa-miR-23b-3p, hsa-miR-23b-5p, hsa-miR-23c, hsa-miR-24-3p, hsa-miR-2467-3p, hsa-miR-2467-5p, hsa-miR-25-3p, hsa-miR-25-5p, hsa-miR-2682-3p, hsa-miR-26a-5p, hsa-miR-26b-5p, hsa-miR-27a-3p, hsa-miR-27a-5p, hsa-miR-27b-3p, hsa-miR-27b-5p, hsa-miR-28-3p, hsa-miR-28-5p, hsa-miR-296-3p, hsa-miR-298, hsa-miR-299-3p, hsa-miR-29a-3p, hsa-miR-29b-2-5p, hsa-miR-29b-3p,
hsa-miR-29c-3p, hsa-miR-300, hsa-miR-301a-5p, hsa-miR-301b-5p, hsa-miR-302a-3p, hsa-miR-302a-5p, hsa-miR-302b-3p, hsa-miR-302b-5p, hsa-miR-302c-3p, hsa-miR-302c-5p, hsa-miR-302d-3p, hsa-miR-302d-5p, hsa-miR-302e, hsa-miR-302f, hsa-miR-3064-3p, hsa-miR-3065-3p, hsa-miR-3065-5p, hsa-miR-3074-3p, hsa-miR-30a-3p, hsa-miR-30a-5p, hsa-miR-30b-3p, hsa-miR-30b-5p, hsa-miR-30c-1-3p, hsa-miR-30c-2-3p, hsa-miR-30c-5p,
hsa-miR-30d-3p, hsa-miR-30d-5p, hsa-miR-30e-3p, hsa-miR-30e-5p, hsa-miR-31-3p, hsa-miR-31-5p, hsa-miR-3117-5p, hsa-miR-3121-3p, hsa-miR-3122, hsa-miR-3123, hsa-miR-3124-3p, hsa-miR-3125, hsa-miR-3126-5p, hsa-miR-3127-3p, hsa-miR-3127-5p, hsa-miR-3130-3p, hsa-miR-3130-5p, hsa-miR-3133, hsa-miR-3134, hsa-miR-3135b, hsa-miR-3137, hsa-miR-3141, hsa-miR-3143, hsa-miR-3144-3p, hsa-miR-3144-5p,
hsa-miR-3145-5p, hsa-miR-3148, hsa-miR-3150a-3p, hsa-miR-3150b-3p, hsa-miR-3151-3p, hsa-miR-3151-5p, hsa-miR-3152-5p, hsa-miR-3154, hsa-miR-3156-3p, hsa-miR-3158-5p, hsa-miR-3159, hsa-miR-3161, hsa-miR-3162-3p, hsa-miR-3162-5p, hsa-miR-3164, hsa-miR-3165, hsa-miR-3166, hsa-miR-3173-5p, hsa-miR-3175, hsa-miR-3176, hsa-miR-3178, hsa-miR-3179, hsa-miR-3180, hsa-miR-3180-3p, hsa-miR-3180-5p,
hsa-miR-3183, hsa-miR-3185, hsa-miR-3186-3p, hsa-miR-3187-3p, hsa-miR-3187-5p, hsa-miR-3188, hsa-miR-3189-3p, hsa-miR-3190-3p, hsa-miR-3191-3p, hsa-miR-3191-5p, hsa-miR-3192-3p, hsa-miR-3192-5p, hsa-miR-3194-3p, hsa-miR-3194-5p, hsa-miR-3196, hsa-miR-3198, hsa-miR-3199, hsa-miR-32-5p, hsa-miR-3202, hsa-miR-320a-3p, hsa-miR-320b, hsa-miR-320c, hsa-miR-320d, hsa-miR-324-3p, hsa-miR-324-5p,
hsa-miR-326, hsa-miR-328-3p, hsa-miR-329-3p, hsa-miR-329-5p, hsa-miR-330-3p, hsa-miR-330-5p, hsa-miR-331-3p, hsa-miR-331-5p, hsa-miR-335-3p, hsa-miR-335-5p, hsa-miR-337-3p, hsa-miR-338-3p, hsa-miR-338-5p, hsa-miR-339-5p, hsa-miR-33a-5p, hsa-miR-33b-3p, hsa-miR-33b-5p, hsa-miR-340-3p, hsa-miR-340-5p, hsa-miR-342-3p, hsa-miR-342-5p, hsa-miR-345-3p, hsa-miR-345-5p, hsa-miR-346, hsa-miR-34a-3p,
hsa-miR-34a-5p, hsa-miR-34b-3p, hsa-miR-34b-5p, hsa-miR-34c-3p, hsa-miR-34c-5p, hsa-miR-3529-3p, hsa-miR-3606-3p, hsa-miR-3609, hsa-miR-361-3p, hsa-miR-361-5p, hsa-miR-3611, hsa-miR-3612, hsa-miR-3613-3p, hsa-miR-3613-5p, hsa-miR-3614-5p, hsa-miR-3615, hsa-miR-3616-3p, hsa-miR-3616-5p, hsa-miR-3617-3p, hsa-miR-3617-5p, hsa-miR-3619-5p, hsa-miR-362-3p, hsa-miR-3620-3p, hsa-miR-3620-5p, hsa-miR-3621,
hsa-miR-3622a-3p, hsa-miR-3622b-3p, hsa-miR-3622b-5p, hsa-miR-363-3p, hsa-miR-363-5p, hsa-miR-3646, hsa-miR-3650, hsa-miR-3652, hsa-miR-3654, hsa-miR-3658, hsa-miR-365a-3p, hsa-miR-365a-5p, hsa-miR-365b-3p, hsa-miR-365b-5p, hsa-miR-3660, hsa-miR-3664-3p, hsa-miR-3665, hsa-miR-3667-3p, hsa-miR-367-3p, hsa-miR-367-5p, hsa-miR-3670, hsa-miR-3672, hsa-miR-3674, hsa-miR-3677-5p, hsa-miR-3678-3p,
hsa-miR-3679-3p, hsa-miR-3680-3p, hsa-miR-3681-3p, hsa-miR-3685, hsa-miR-3686, hsa-miR-3688-3p, hsa-miR-3688-5p, hsa-miR-3689a-3p, hsa-miR-3689b-3p, hsa-miR-3689c, hsa-miR-3689d, hsa-miR-369-3p, hsa-miR-3691-3p, hsa-miR-3691-5p, hsa-miR-3692-5p, hsa-miR-370-3p, hsa-miR-3714, hsa-miR-371b-5p, hsa-miR-372-3p, hsa-miR-373-3p, hsa-miR-374a-3p, hsa-miR-374a-5p, hsa-miR-374b-5p, hsa-miR-374c-5p, hsa-miR-375-3p,
hsa-miR-376a-3p, hsa-miR-376c-3p, hsa-miR-377-3p, hsa-miR-377-5p, hsa-miR-378a-3p, hsa-miR-378a-5p, hsa-miR-378b, hsa-miR-378c, hsa-miR-378d, hsa-miR-378e, hsa-miR-378f, hsa-miR-378g, hsa-miR-378h, hsa-miR-378i, hsa-miR-378j, hsa-miR-379-3p, hsa-miR-379-5p, hsa-miR-380-3p, hsa-miR-381-3p, hsa-miR-382-3p, hsa-miR-383-5p, hsa-miR-384, hsa-miR-3910, hsa-miR-3912-3p, hsa-miR-3912-5p,
hsa-miR-3913-3p, hsa-miR-3913-5p, hsa-miR-3914, hsa-miR-3915, hsa-miR-3916, hsa-miR-3918, hsa-miR-3919, hsa-miR-3921, hsa-miR-3924, hsa-miR-3925-3p, hsa-miR-3925-5p, hsa-miR-3926, hsa-miR-3927-3p, hsa-miR-3928-3p, hsa-miR-3929, hsa-miR-3934-5p, hsa-miR-3936, hsa-miR-3937, hsa-miR-3941, hsa-miR-3942-3p, hsa-miR-3960, hsa-miR-3972, hsa-miR-3973, hsa-miR-3975, hsa-miR-3978,
hsa-miR-409-3p, hsa-miR-409-5p, hsa-miR-411-3p, hsa-miR-412-3p, hsa-miR-421, hsa-miR-422a, hsa-miR-423-5p, hsa-miR-424-5p, hsa-miR-425-3p, hsa-miR-4251, hsa-miR-4252, hsa-miR-4255, hsa-miR-4257, hsa-miR-4258, hsa-miR-4259, hsa-miR-4260, hsa-miR-4261, hsa-miR-4262, hsa-miR-4268, hsa-miR-4269, hsa-miR-4270, hsa-miR-4271, hsa-miR-4277, hsa-miR-4279, hsa-miR-4282,
hsa-miR-4284, hsa-miR-4286, hsa-miR-4287, hsa-miR-4289, hsa-miR-429, hsa-miR-4290, hsa-miR-4291, hsa-miR-4292, hsa-miR-4293, hsa-miR-4294, hsa-miR-4297, hsa-miR-4300, hsa-miR-4302, hsa-miR-4305, hsa-miR-4308, hsa-miR-4309, hsa-miR-431-5p, hsa-miR-4311, hsa-miR-4314, hsa-miR-4315, hsa-miR-4316, hsa-miR-4317, hsa-miR-432-3p, hsa-miR-4324, hsa-miR-4325,
hsa-miR-4328, hsa-miR-4329, hsa-miR-4330, hsa-miR-4418, hsa-miR-4420, hsa-miR-4423-5p, hsa-miR-4424, hsa-miR-4425, hsa-miR-4428, hsa-miR-4430, hsa-miR-4432, hsa-miR-4433a-3p, hsa-miR-4433b-3p, hsa-miR-4434, hsa-miR-4435, hsa-miR-4436a, hsa-miR-4436b-3p, hsa-miR-4436b-5p, hsa-miR-4438, hsa-miR-4441, hsa-miR-4443, hsa-miR-4446-3p, hsa-miR-4446-5p, hsa-miR-4447, hsa-miR-4448,
hsa-miR-4452, hsa-miR-4454, hsa-miR-4455, hsa-miR-4456, hsa-miR-4457, hsa-miR-4458, hsa-miR-4464, hsa-miR-4468, hsa-miR-4469, hsa-miR-4470, hsa-miR-4471, hsa-miR-4472, hsa-miR-4473, hsa-miR-4474-3p, hsa-miR-4476, hsa-miR-4477a, hsa-miR-4478, hsa-miR-448, hsa-miR-4481, hsa-miR-4482-3p, hsa-miR-4482-5p, hsa-miR-4486, hsa-miR-4487, hsa-miR-4488, hsa-miR-4489,
hsa-miR-4491, hsa-miR-4492, hsa-miR-4493, hsa-miR-4495, hsa-miR-4496, hsa-miR-4498, hsa-miR-449a, hsa-miR-449b-5p, hsa-miR-4500, hsa-miR-4505, hsa-miR-4508, hsa-miR-450a-1-3p, hsa-miR-450a-2-3p, hsa-miR-450b-5p, hsa-miR-4510, hsa-miR-4511, hsa-miR-4512, hsa-miR-4514, hsa-miR-4516, hsa-miR-4517, hsa-miR-4518, hsa-miR-4519, hsa-miR-451a, hsa-miR-451b, hsa-miR-452-3p,
hsa-miR-452-5p, hsa-miR-4520-2-3p, hsa-miR-4520-3p, hsa-miR-4521, hsa-miR-4524a-3p, hsa-miR-4524a-5p, hsa-miR-4524b-3p, hsa-miR-4524b-5p, hsa-miR-4525, hsa-miR-4526, hsa-miR-4528, hsa-miR-4529-5p, hsa-miR-4530, hsa-miR-4531, hsa-miR-4534, hsa-miR-4536-5p, hsa-miR-4537, hsa-miR-4539, hsa-miR-454-3p, hsa-miR-454-5p, hsa-miR-455-3p, hsa-miR-455-5p, hsa-miR-4632-5p, hsa-miR-4633-3p, hsa-miR-4634,
hsa-miR-4635, hsa-miR-4638-3p, hsa-miR-4640-3p, hsa-miR-4640-5p, hsa-miR-4643, hsa-miR-4645-5p, hsa-miR-4649-3p, hsa-miR-4649-5p, hsa-miR-4651, hsa-miR-4652-5p, hsa-miR-4653-5p, hsa-miR-4656, hsa-miR-4657, hsa-miR-4659a-3p, hsa-miR-4659b-3p, hsa-miR-466, hsa-miR-4662a-5p, hsa-miR-4663, hsa-miR-4664-5p, hsa-miR-4665-3p, hsa-miR-4665-5p, hsa-miR-4667-3p, hsa-miR-4668-5p, hsa-miR-4670-3p, hsa-miR-4671-3p,
hsa-miR-4672, hsa-miR-4673, hsa-miR-4675, hsa-miR-4676-5p, hsa-miR-4677-5p, hsa-miR-4680-3p, hsa-miR-4680-5p, hsa-miR-4682, hsa-miR-4683, hsa-miR-4684-5p, hsa-miR-4685-3p, hsa-miR-4685-5p, hsa-miR-4687-3p, hsa-miR-4688, hsa-miR-4689, hsa-miR-4690-3p, hsa-miR-4691-3p, hsa-miR-4691-5p, hsa-miR-4692, hsa-miR-4693-3p, hsa-miR-4694-3p, hsa-miR-4696, hsa-miR-4697-3p, hsa-miR-4697-5p, hsa-miR-4698,
hsa-miR-4699-5p, hsa-miR-4700-3p, hsa-miR-4701-5p, hsa-miR-4703-3p, hsa-miR-4706, hsa-miR-4707-3p, hsa-miR-4707-5p, hsa-miR-4708-3p, hsa-miR-4710, hsa-miR-4712-3p, hsa-miR-4714-3p, hsa-miR-4715-3p, hsa-miR-4716-3p, hsa-miR-4717-3p, hsa-miR-4717-5p, hsa-miR-4718, hsa-miR-4719, hsa-miR-4720-3p, hsa-miR-4720-5p, hsa-miR-4721, hsa-miR-4722-3p, hsa-miR-4722-5p, hsa-miR-4723-3p, hsa-miR-4723-5p, hsa-miR-4725-3p,
hsa-miR-4725-5p, hsa-miR-4726-3p, hsa-miR-4726-5p, hsa-miR-4728-5p, hsa-miR-4731-5p, hsa-miR-4733-3p, hsa-miR-4734, hsa-miR-4735-3p, hsa-miR-4735-5p, hsa-miR-4736, hsa-miR-4739, hsa-miR-4740-3p, hsa-miR-4741, hsa-miR-4742-3p, hsa-miR-4745-3p, hsa-miR-4745-5p, hsa-miR-4748, hsa-miR-4749-5p, hsa-miR-4750-3p, hsa-miR-4753-3p, hsa-miR-4753-5p, hsa-miR-4755-3p, hsa-miR-4755-5p, hsa-miR-4756-3p, hsa-miR-4756-5p,
hsa-miR-4757-5p, hsa-miR-4761-5p, hsa-miR-4762-5p, hsa-miR-4763-3p, hsa-miR-4764-3p, hsa-miR-4765, hsa-miR-4766-5p, hsa-miR-4768-3p, hsa-miR-4772-3p, hsa-miR-4773, hsa-miR-4774-3p, hsa-miR-4775, hsa-miR-4776-3p, hsa-miR-4777-5p, hsa-miR-4778-3p, hsa-miR-4779, hsa-miR-4781-5p, hsa-miR-4784, hsa-miR-4786-5p, hsa-miR-4789-3p, hsa-miR-4789-5p, hsa-miR-4793-3p, hsa-miR-4793-5p, hsa-miR-4795-5p, hsa-miR-4796-3p,
hsa-miR-4796-5p, hsa-miR-4797-5p, hsa-miR-4799-3p, hsa-miR-4799-5p, hsa-miR-4802-3p, hsa-miR-483-3p, hsa-miR-483-5p, hsa-miR-484, hsa-miR-485-5p, hsa-miR-486-3p, hsa-miR-486-5p, hsa-miR-487a-3p, hsa-miR-488-5p, hsa-miR-489-3p, hsa-miR-490-3p, hsa-miR-490-5p, hsa-miR-491-5p, hsa-miR-493-3p, hsa-miR-493-5p, hsa-miR-494-3p, hsa-miR-494-5p, hsa-miR-497-5p, hsa-miR-498-5p, hsa-miR-4999-5p, hsa-miR-499a-5p,
hsa-miR-5000-3p, hsa-miR-5000-5p, hsa-miR-5001-5p, hsa-miR-5003-5p, hsa-miR-5006-3p, hsa-miR-5006-5p, hsa-miR-5007-3p, hsa-miR-5007-5p, hsa-miR-5008-5p, hsa-miR-500a-3p, hsa-miR-500b-3p, hsa-miR-5010-3p, hsa-miR-5010-5p, hsa-miR-5011-5p, hsa-miR-503-3p, hsa-miR-503-5p, hsa-miR-504-3p, hsa-miR-504-5p, hsa-miR-505-3p, hsa-miR-506-3p, hsa-miR-506-5p, hsa-miR-507, hsa-miR-5088-3p, hsa-miR-5089-3p, hsa-miR-5089-5p,
hsa-miR-509-3-5p, hsa-miR-509-3p, hsa-miR-509-5p, hsa-miR-5091, hsa-miR-5092, hsa-miR-5093, hsa-miR-510-3p, hsa-miR-5100, hsa-miR-511-3p, hsa-miR-512-3p, hsa-miR-512-5p, hsa-miR-513a-3p, hsa-miR-513a-5p, hsa-miR-513b-5p, hsa-miR-513c-3p, hsa-miR-515-3p, hsa-miR-515-5p, hsa-miR-516b-5p, hsa-miR-517-5p, hsa-miR-517a-3p, hsa-miR-517c-3p, hsa-miR-5187-5p, hsa-miR-5189-5p, hsa-miR-518a-5p, hsa-miR-518b,
hsa-miR-518d-5p, hsa-miR-518e-5p, hsa-miR-518f-3p, hsa-miR-518f-5p, hsa-miR-5193, hsa-miR-5194, hsa-miR-5195-3p, hsa-miR-5196-3p, hsa-miR-519a-5p, hsa-miR-519b-5p, hsa-miR-519c-5p, hsa-miR-519d-3p, hsa-miR-519d-5p, hsa-miR-519e-3p, hsa-miR-519e-5p, hsa-miR-520a-3p, hsa-miR-520a-5p, hsa-miR-520b-3p, hsa-miR-520c-3p, hsa-miR-520c-5p, hsa-miR-520d-3p, hsa-miR-520e-3p, hsa-miR-520f-3p, hsa-miR-520g-3p, hsa-miR-520g-5p,
hsa-miR-520h, hsa-miR-522-3p, hsa-miR-522-5p, hsa-miR-523-5p, hsa-miR-524-3p, hsa-miR-524-5p, hsa-miR-525-3p, hsa-miR-525-5p, hsa-miR-526a-5p, hsa-miR-526b-3p, hsa-miR-527, hsa-miR-532-3p, hsa-miR-539-5p, hsa-miR-541-3p, hsa-miR-541-5p, hsa-miR-542-3p, hsa-miR-542-5p, hsa-miR-543, hsa-miR-544a, hsa-miR-544b, hsa-miR-548a-5p, hsa-miR-548aa, hsa-miR-548ab, hsa-miR-548ac, hsa-miR-548ad-5p,
hsa-miR-548ae-3p, hsa-miR-548ae-5p, hsa-miR-548ah-3p, hsa-miR-548ah-5p, hsa-miR-548aj-3p, hsa-miR-548aj-5p, hsa-miR-548ak, hsa-miR-548am-3p, hsa-miR-548am-5p, hsa-miR-548ao-5p, hsa-miR-548ap-3p, hsa-miR-548ap-5p, hsa-miR-548aq-3p, hsa-miR-548aq-5p, hsa-miR-548ar-5p, hsa-miR-548as-3p, hsa-miR-548as-5p, hsa-miR-548at-3p, hsa-miR-548at-5p, hsa-miR-548au-5p, hsa-miR-548av-5p, hsa-miR-548aw, hsa-miR-548ax, hsa-miR-548ay-3p, hsa-miR-548ay-5p,
hsa-miR-548az-5p, hsa-miR-548b-5p, hsa-miR-548bb-3p, hsa-miR-548bb-5p, hsa-miR-548c-3p, hsa-miR-548c-5p, hsa-miR-548d-3p, hsa-miR-548d-5p, hsa-miR-548e-5p, hsa-miR-548f-5p, hsa-miR-548g-5p, hsa-miR-548h-3p, hsa-miR-548h-5p, hsa-miR-548i, hsa-miR-548j-3p, hsa-miR-548j-5p, hsa-miR-548k, hsa-miR-548l, hsa-miR-548m, hsa-miR-548n, hsa-miR-548o-5p, hsa-miR-548s, hsa-miR-548t-3p, hsa-miR-548t-5p, hsa-miR-548u,
hsa-miR-548w, hsa-miR-548x-3p, hsa-miR-548x-5p, hsa-miR-548y, hsa-miR-548z, hsa-miR-551b-5p, hsa-miR-552-3p, hsa-miR-552-5p, hsa-miR-557, hsa-miR-5571-5p, hsa-miR-5572, hsa-miR-5579-5p, hsa-miR-5580-3p, hsa-miR-5581-5p, hsa-miR-5583-3p, hsa-miR-5584-5p, hsa-miR-5586-3p, hsa-miR-5587-3p, hsa-miR-5587-5p, hsa-miR-5588-5p, hsa-miR-5589-3p, hsa-miR-5589-5p, hsa-miR-559, hsa-miR-5590-3p, hsa-miR-5591-3p,
hsa-miR-5591-5p, hsa-miR-561-5p, hsa-miR-564, hsa-miR-5680, hsa-miR-5681a, hsa-miR-5683, hsa-miR-5685, hsa-miR-5692a, hsa-miR-5692b, hsa-miR-5692c, hsa-miR-5693, hsa-miR-5694, hsa-miR-5695, hsa-miR-5696, hsa-miR-5698, hsa-miR-570-3p, hsa-miR-5700, hsa-miR-5702, hsa-miR-5703, hsa-miR-5704, hsa-miR-573, hsa-miR-574-3p, hsa-miR-574-5p, hsa-miR-575, hsa-miR-576-3p,
hsa-miR-576-5p, hsa-miR-577, hsa-miR-5787, hsa-miR-579-3p, hsa-miR-580-3p, hsa-miR-580-5p, hsa-miR-582-3p, hsa-miR-582-5p, hsa-miR-583, hsa-miR-584-3p, hsa-miR-584-5p, hsa-miR-585-3p, hsa-miR-585-5p, hsa-miR-586, hsa-miR-589-3p, hsa-miR-590-3p, hsa-miR-592, hsa-miR-597-3p, hsa-miR-597-5p, hsa-miR-599, hsa-miR-603, hsa-miR-605-3p, hsa-miR-605-5p, hsa-miR-607, hsa-miR-6072,
hsa-miR-6074, hsa-miR-6077, hsa-miR-6078, hsa-miR-6079, hsa-miR-608, hsa-miR-6081, hsa-miR-6083, hsa-miR-6084, hsa-miR-6086, hsa-miR-6089, hsa-miR-609, hsa-miR-6090, hsa-miR-610, hsa-miR-612, hsa-miR-6124, hsa-miR-6126, hsa-miR-6127, hsa-miR-6129, hsa-miR-6130, hsa-miR-6132, hsa-miR-6133, hsa-miR-6134, hsa-miR-615-3p, hsa-miR-615-5p, hsa-miR-6165,
hsa-miR-619-5p, hsa-miR-621, hsa-miR-622, hsa-miR-623, hsa-miR-624-3p, hsa-miR-625-3p, hsa-miR-625-5p, hsa-miR-626, hsa-miR-627-3p, hsa-miR-629-3p, hsa-miR-636, hsa-miR-640, hsa-miR-641, hsa-miR-642a-5p, hsa-miR-642b-5p, hsa-miR-643, hsa-miR-644a, hsa-miR-645, hsa-miR-646, hsa-miR-647, hsa-miR-6499-3p, hsa-miR-6499-5p, hsa-miR-650, hsa-miR-6500-5p, hsa-miR-6501-3p,
hsa-miR-6501-5p, hsa-miR-6502-3p, hsa-miR-6504-3p, hsa-miR-6506-5p, hsa-miR-6507-3p, hsa-miR-6507-5p, hsa-miR-6508-3p, hsa-miR-6509-5p, hsa-miR-651-3p, hsa-miR-6510-3p, hsa-miR-6511a-3p, hsa-miR-6511a-5p, hsa-miR-6511b-3p, hsa-miR-6511b-5p, hsa-miR-6512-5p, hsa-miR-6513-3p, hsa-miR-6513-5p, hsa-miR-6514-3p, hsa-miR-6514-5p, hsa-miR-6515-3p, hsa-miR-6516-5p, hsa-miR-652-3p, hsa-miR-653-3p, hsa-miR-654-3p, hsa-miR-654-5p,
hsa-miR-655-3p, hsa-miR-655-5p, hsa-miR-656-5p, hsa-miR-658, hsa-miR-660-3p, hsa-miR-661, hsa-miR-663a, hsa-miR-664b-3p, hsa-miR-664b-5p, hsa-miR-665, hsa-miR-668-3p, hsa-miR-670-3p, hsa-miR-671-5p, hsa-miR-6715a-3p, hsa-miR-6715b-3p, hsa-miR-6715b-5p, hsa-miR-6717-5p, hsa-miR-6719-3p, hsa-miR-6721-5p, hsa-miR-6722-3p, hsa-miR-6726-3p, hsa-miR-6726-5p, hsa-miR-6727-3p, hsa-miR-6728-3p, hsa-miR-6729-3p,
hsa-miR-6729-5p, hsa-miR-6730-3p, hsa-miR-6731-5p, hsa-miR-6732-3p, hsa-miR-6733-3p, hsa-miR-6734-3p, hsa-miR-6734-5p, hsa-miR-6735-5p, hsa-miR-6737-5p, hsa-miR-6738-3p, hsa-miR-6738-5p, hsa-miR-6740-3p, hsa-miR-6741-3p, hsa-miR-6742-3p, hsa-miR-6742-5p, hsa-miR-6743-3p, hsa-miR-6743-5p, hsa-miR-6744-3p, hsa-miR-6744-5p, hsa-miR-6745, hsa-miR-6746-3p, hsa-miR-6746-5p, hsa-miR-6747-3p, hsa-miR-6747-5p, hsa-miR-6748-3p,
hsa-miR-6748-5p, hsa-miR-6749-3p, hsa-miR-6750-5p, hsa-miR-6751-5p, hsa-miR-6752-3p, hsa-miR-6754-3p, hsa-miR-6754-5p, hsa-miR-6756-3p, hsa-miR-6756-5p, hsa-miR-6757-3p, hsa-miR-6758-5p, hsa-miR-6759-3p, hsa-miR-6759-5p, hsa-miR-676-5p, hsa-miR-6760-3p, hsa-miR-6761-5p, hsa-miR-6762-5p, hsa-miR-6763-3p, hsa-miR-6763-5p, hsa-miR-6764-5p, hsa-miR-6765-3p, hsa-miR-6766-5p, hsa-miR-6768-3p, hsa-miR-6769a-5p, hsa-miR-6769b-3p,
hsa-miR-6769b-5p, hsa-miR-6770-5p, hsa-miR-6771-3p, hsa-miR-6771-5p, hsa-miR-6772-3p, hsa-miR-6772-5p, hsa-miR-6773-3p, hsa-miR-6774-3p, hsa-miR-6777-5p, hsa-miR-6778-3p, hsa-miR-6778-5p, hsa-miR-6779-3p, hsa-miR-6779-5p, hsa-miR-6780a-3p, hsa-miR-6780a-5p, hsa-miR-6780b-5p, hsa-miR-6781-3p, hsa-miR-6782-3p, hsa-miR-6782-5p, hsa-miR-6783-3p, hsa-miR-6783-5p, hsa-miR-6784-5p, hsa-miR-6785-3p, hsa-miR-6785-5p, hsa-miR-6786-3p,
hsa-miR-6787-3p, hsa-miR-6787-5p, hsa-miR-6788-5p, hsa-miR-6789-3p, hsa-miR-6790-3p, hsa-miR-6791-3p, hsa-miR-6791-5p, hsa-miR-6792-3p, hsa-miR-6793-3p, hsa-miR-6793-5p, hsa-miR-6794-5p, hsa-miR-6795-3p, hsa-miR-6795-5p, hsa-miR-6796-5p, hsa-miR-6797-5p, hsa-miR-6798-5p, hsa-miR-6799-3p, hsa-miR-6799-5p, hsa-miR-6800-3p, hsa-miR-6800-5p, hsa-miR-6801-3p, hsa-miR-6802-5p, hsa-miR-6803-5p, hsa-miR-6804-3p, hsa-miR-6807-3p,
hsa-miR-6807-5p, hsa-miR-6808-5p, hsa-miR-6809-3p, hsa-miR-6810-3p, hsa-miR-6810-5p, hsa-miR-6811-3p, hsa-miR-6811-5p, hsa-miR-6812-3p, hsa-miR-6812-5p, hsa-miR-6813-3p, hsa-miR-6814-5p, hsa-miR-6816-3p, hsa-miR-6816-5p, hsa-miR-6817-3p, hsa-miR-6818-5p, hsa-miR-6819-3p, hsa-miR-6819-5p, hsa-miR-6820-3p, hsa-miR-6821-3p, hsa-miR-6821-5p, hsa-miR-6822-3p, hsa-miR-6822-5p, hsa-miR-6824-5p, hsa-miR-6825-5p, hsa-miR-6826-3p,
hsa-miR-6826-5p, hsa-miR-6827-3p, hsa-miR-6827-5p, hsa-miR-6828-5p, hsa-miR-6829-3p, hsa-miR-6829-5p, hsa-miR-6830-5p, hsa-miR-6831-3p, hsa-miR-6831-5p, hsa-miR-6832-3p, hsa-miR-6833-5p, hsa-miR-6834-5p, hsa-miR-6836-3p, hsa-miR-6836-5p, hsa-miR-6837-3p, hsa-miR-6837-5p, hsa-miR-6838-3p, hsa-miR-6838-5p, hsa-miR-6839-5p, hsa-miR-6840-3p, hsa-miR-6840-5p, hsa-miR-6842-3p, hsa-miR-6844, hsa-miR-6845-3p, hsa-miR-6845-5p,
hsa-miR-6846-3p, hsa-miR-6846-5p, hsa-miR-6847-3p, hsa-miR-6847-5p, hsa-miR-6848-5p, hsa-miR-6849-3p, hsa-miR-6851-5p, hsa-miR-6852-5p, hsa-miR-6854-5p, hsa-miR-6856-3p, hsa-miR-6856-5p, hsa-miR-6857-5p, hsa-miR-6858-3p, hsa-miR-6858-5p, hsa-miR-6859-3p, hsa-miR-6859-5p, hsa-miR-6860, hsa-miR-6861-5p, hsa-miR-6864-3p, hsa-miR-6864-5p, hsa-miR-6865-3p, hsa-miR-6866-3p, hsa-miR-6867-3p, hsa-miR-6867-5p, hsa-miR-6868-3p,
hsa-miR-6870-3p, hsa-miR-6870-5p, hsa-miR-6872-3p, hsa-miR-6873-3p, hsa-miR-6873-5p, hsa-miR-6875-3p, hsa-miR-6875-5p, hsa-miR-6876-3p, hsa-miR-6876-5p, hsa-miR-6877-3p, hsa-miR-6877-5p, hsa-miR-6878-3p, hsa-miR-6878-5p, hsa-miR-6879-5p, hsa-miR-6880-5p, hsa-miR-6881-3p, hsa-miR-6881-5p, hsa-miR-6882-5p, hsa-miR-6883-3p, hsa-miR-6883-5p, hsa-miR-6884-5p, hsa-miR-6885-3p, hsa-miR-6886-3p, hsa-miR-6887-3p, hsa-miR-6887-5p,
hsa-miR-6888-5p, hsa-miR-6889-5p, hsa-miR-6890-5p, hsa-miR-6891-3p, hsa-miR-6892-3p, hsa-miR-6893-5p, hsa-miR-6894-5p, hsa-miR-7-1-3p, hsa-miR-7-2-3p, hsa-miR-7-5p, hsa-miR-708-5p, hsa-miR-7106-5p, hsa-miR-7107-5p, hsa-miR-7108-5p, hsa-miR-7109-5p, hsa-miR-7110-3p, hsa-miR-7111-3p, hsa-miR-7111-5p, hsa-miR-7112-5p, hsa-miR-7113-3p, hsa-miR-7113-5p, hsa-miR-7114-3p, hsa-miR-7150, hsa-miR-7151-3p, hsa-miR-7152-3p,
hsa-miR-7154-3p, hsa-miR-7159-3p, hsa-miR-7159-5p, hsa-miR-7160-5p, hsa-miR-7161-5p, hsa-miR-7162-3p, hsa-miR-744-3p, hsa-miR-744-5p, hsa-miR-7515, hsa-miR-758-3p, hsa-miR-759, hsa-miR-760, hsa-miR-761, hsa-miR-762, hsa-miR-764, hsa-miR-765, hsa-miR-766-3p, hsa-miR-766-5p, hsa-miR-767-5p, hsa-miR-769-3p, hsa-miR-769-5p, hsa-miR-770-5p, hsa-miR-7703, hsa-miR-7704, hsa-miR-7706,
hsa-miR-7843-5p, hsa-miR-7847-3p, hsa-miR-7849-3p, hsa-miR-7853-5p, hsa-miR-7854-3p, hsa-miR-7856-5p, hsa-miR-7977, hsa-miR-8052, hsa-miR-8053, hsa-miR-8054, hsa-miR-8055, hsa-miR-8059, hsa-miR-8062, hsa-miR-8063, hsa-miR-8065, hsa-miR-8070, hsa-miR-8072, hsa-miR-8073, hsa-miR-8077, hsa-miR-8082, hsa-miR-8084, hsa-miR-8085, hsa-miR-8485, hsa-miR-873-5p, hsa-miR-875-3p,
hsa-miR-875-5p, hsa-miR-877-3p, hsa-miR-877-5p, hsa-miR-885-5p, hsa-miR-887-5p, hsa-miR-890, hsa-miR-891a-3p, hsa-miR-892b, hsa-miR-892c-5p, hsa-miR-9-3p, hsa-miR-9-5p, hsa-miR-920, hsa-miR-922, hsa-miR-924, hsa-miR-92a-2-5p, hsa-miR-92a-3p, hsa-miR-92b-3p, hsa-miR-92b-5p, hsa-miR-93-3p, hsa-miR-93-5p, hsa-miR-935, hsa-miR-937-5p, hsa-miR-938, hsa-miR-939-3p, hsa-miR-939-5p,
hsa-miR-940, hsa-miR-942-3p, hsa-miR-942-5p, hsa-miR-9500, hsa-miR-96-3p, hsa-miR-96-5p, hsa-miR-98-3p, hsa-miR-98-5p, hsa-miR-99a-5p, hsa-miR-99b-3p, hsa-miR-99b-5p
